Phenotype: Absent scaphoid
Species: Homo sapiens
Database: Human Phenotype Ontology gene annotations
Description: Congenital absence of the scaphoid..
Identifier: HP:0011835
Synonyms: Missing scaphoid bone
Parent terms: is a Carpal bone aplasia

Genes with this phenotype in their diseases (1):
- XRCC2 (X-ray repair cross complementing 2): Fanconi anemia complementation group U (OMIM:617247, 1/1)
